# hsa-miR-23a

Organism: Homo sapiens
Source: Harmonizome dataset TargetScan Predicted Conserved microRNA Targets
Set type: microRNA
Association: target gene-microRNA associations predicted using conserved miRNA seed sequences
Measurement: association by computational motif search

microRNA 23a. microRNAs (miRNAs) are short (20-24 nt) non-coding RNAs that are involved in post-transcriptional regulation of gene expression in multicellular organisms by affecting both the stability and translation of mRNAs. miRNAs are transcribed by RNA polymerase II as part of capped and polyadenylated primary transcripts (pri-miRNAs) that can be either protein-coding or non-coding. The primary transcript is cleaved by the Drosha ribonuclease III enzyme to produce an approximately 70-nt stem-loop precursor miRNA (pre-miRNA), which is further cleaved by the cytoplasmic Dicer ribonuclease to generate the mature miRNA and antisense miRNA star (miRNA*) products. The mature miRNA is incorporated into a RNA-induced silencing complex (RISC), which recognizes target mRNAs through imperfect base pairing with the miRNA and most commonly results in translational inhibition or destabilization of the target mRNA. The RefSeq represents the predicted microRNA stem-loop. [provided by RefSeq, Sep 2009] (NCBI Entrez Gene Database, 407010)

Genes (1106):
ITGAL ADGRL2 ALG6 SLC38A1 IGSF8 UBE2R2 WBP2 SEC14L1 TBC1D12 UBL3 RAD51AP1 THAP12 CCSAP RUFY2 FUT9 CDC23 ZNF395 PPP4R4 MPP2 MRC1 TJP1 TNFAIP3 DOCK3 PNMA2 NUP50
PIGX ANKHD1 FAS EXOC3L4 CHUK CLDN12 ADCY1 AUH TMED5 CIPC PIP4K2B FAM234B LIN54 FILIP1 ALDH1A2 CCDC82 LYPLA1 BORA PRDM10 SMIM9 NDUFA3 TNFAIP6 INTU BTAF1 ZNF287
PKNOX1 PLCXD3 HDX CRLF3 CBLN1 COG3 C2orf69 TBC1D9 MYH1 ZNF839 ADRA2A STARD3NL RBM25 TMEM131L SLC6A14 AUTS2 MYL12B TNRC6A GALNT12 SHB KCNIP4 FRA10AC1 NOL4 CCL7 VEPH1
IYD HNF4G ZDBF2 TXLNG UTP23 BTBD8 CEMIP2 SLC12A1 TXNRD1 TOP1 VCAN ACSS3 SAFB FANCI GLB1L3 STAT5B CNTLN DNAJC12 ESRP1 CALCRL KPNA4 RAB39B NAP1L5 QSER1 STK32A
ORMDL1 SSH2 INTS6 MYCT1 MAP7D2 PKP4 C5orf63 SPSB4 C6orf62 COL4A4 NEMP1 SNRPC WDR36 CXCL12 FAXDC2 CLDN14 TMOD1 POU4F2 NCOA6 NLGN4Y PLEKHF2 PLAU SEH1L RAB8B IPPK
NPEPPS C12orf76 CA2 CNN2 PAX9 WTAP MAGEA5P N4BP1 FGD4 DNM3 ELF5 SNX27 PTP4A2 LOC100533997 STX17 MYH4 ACTN2 FMR1 SMIM18 VTI1B CTCF ZNF420 CCM2 IL12B DPH6
FGF2 ENC1 RBPMS2 SPRING1 TUSC2 SNX5 RALYL C3orf52 SEMA6D NUAK2 MAGEB2 RBM47 TMEM263 MTF1 BLCAP ATRN DHRS11 TNKS2 CHST10 PDE7A PROK2 MAB21L2 OTUB1 PDXDC1 CEP350
RGS13 ARHGAP20 EBF3 NDFIP2 RRAS2 RBM12B GPAT3 TXNDC15 RETREG2 CNOT6L TPST1 MADD ASF1A THUMPD3 CCNG1 PDPK1 SATB2 PDE4B DLGAP1 SLC7A1 ERO1B ADNP SH3BGR RPIA CBFA2T3
SYS1 HMGB2 SS18L2 LANCL1 CPSF4 CDC40 ATP11C CEP63 DPP10 CCK RAI14 SLC1A3 SATB1 RIPK4 TMOD2 LPAR1 CNR1 IPMK MAP7 SAFB2 PLA2R1 MOGS FOXP2 CGGBP1 RPRD2
CPLANE1 FAM199X CILK1 HYCC2 STK4 HAUS6 LZTFL1 RCHY1 RPTOR SWT1 MIER1 NKX2-1 MSMO1 SYT4 NCOA1 LRP5 ATP6V1E1 NEK6 GPRC5B MAGOHB TRIB1 B3GNT1 PRSS35 TGFBR2 KDM6A
CRBN PPARGC1A IDH1 MAPRE1 PPP2R5E PRRG4 CUL3 TOX MTMR10 MFSD8 ELOVL3 DUSP5 DPY19L4 CPEB4 NACC2 CSRNP2 TMEM135 ENTPD5 SOWAHC DDX5 PRDX3 DGKE PTGER4 MARCKSL1 NR2C1
FREM1 FOXA1 LIPH SEC23IP ISCA2 TRIM63 ZIC4 NLK SRPK1 SLC25A4 SEMA4B EDARADD NACC1 ADAM19 MEIS2 MEIS1 CAB39 AHI1 ZNF274 FBXO32 DLG2 EPS15 MAP4K4 NPR3 ABRAXAS2
WHAMM HAS2 MEF2A AKAP12 SPOCK1 OLA1 BAZ2B SOCS6 PBRM1 SHROOM2 LHX4 DLX1 PLPBP HNRNPU KLF3 MIA2 PLXNC1 ZNRF2 TGFA GOLPH3L MET USP30 RCN1 HOXB5 KMT5A
HSP90B1 ATMIN PNRC2 RNF43 GLCE ZBTB44 CASP7 BNIP2 ATP6V1B2 TMEM229A AFDN CDC6 RAB11FIP2 PGRMC2 ANO4 DIP2C MCFD2 MTM1 HOXA3 DHX15 KCNK3 TMPO LAMP1 LGALS8 PARD6B
PALD1 RAP2B SPICE1 ATXN3 ZNF280C TOX3 DOK6 ELOVL2 PTPN14 CTSC SPHKAP PPIF ITGB8 PTGR2 MFHAS1 CSNK1G3 TMEM101 LRRC31 SPTSSB PNRC1 ATG12 WDR37 FYB2 GNPDA1 MCM3AP
SPRY2 NR6A1 LRRC4 MAP4 ZNF423 JAK1 TMEM150C FZD5 DDAH1 NRGN B3GNT5 ZBTB34 CHL1 LBR TRIL SLC25A40 AMBRA1 PNMA1 PRMT6 CELF2 KITLG LMAN2 ATP11B SYNJ1 PAK6
ZIC1 GLS CEP85L NTS TRAPPC6B PPP1R13B CRISPLD1 PKIA TLCD5 NEK7 COL11A2 LRIG1 OSBPL8 EMSY IRF2 ZNF579 NFIB ZNF655 TSPYL4 ASAP1 CTNNBIP1 PITPNA CLK4 C18orf54 SLC7A6OS
STAG3L4 PFKFB4 RXRG LASP1 CCN4 UHMK1 GGNBP2 ELF4 CFL2 ERBB4 NKX3-2 DEPDC1 PTK2B ZNF652 NSD2 NLGN4X SLC4A4 WBP4 LMOD3 TECPR1 SERINC5 BRWD1 MATN1 PURB NUDT21
NEFL HOXB4 MAP3K9 DTNA VRK3 PPP4R3B PKDCC CALCR TCF24 CHST7 CFDP1 PMAIP1 CAMTA1 KDM7A GRK2 ZNF292 ZC4H2 FBN2 PIKFYVE ELF2 UBAP2 HOXC9 MYO5C CHST3 POM121
PIK3R3 VPS37D VCP WNK1 POM121C ARID3B PNMA8A MAF PPM1K CS POU2F1 TGIF1 PRKCSH FNIP1 PDGFA BLOC1S5 MDFI HIC1 STK35 GAP43 SLC39A10 ISM1 SLC6A2 PAK2 TAB3
JAZF1 TCF20 SH2B3 TSPAN12 POGZ NEDD4L B3GALT2 FUCA1 FOXK1 EGR3 SFRP4 TBC1D15 STK38L RSBN1 FUT4 M6PR SUCO GRM5 FNBP1L TENM4 HMGN2 TJP2 SLC16A6 ZBTB43 TNRC6B
ESRRG CAPRIN1 GPSM1 MYH2 RABGEF1 C8orf58 ARHGEF6 REEP1 FOXO4 PPP1R12A SMS ETNK1 ARSB MACF1 THAP2 SIX4 SNX24 ZBTB18 UACA ZIC5 N4BP2L1 ISL1 FUNDC2 PIK3C2A EGLN2
JMJD1C RDH10 ABI3BP SEC24A MDFIC NT5DC3 ZNF469 NUAK1 TGFBR3 ARNT ZMYM2 PRR14L SMARCC1 ANKRD50 ZEB1 HDAC7 PPP2R3A WASF3 PRTG PDIA6 WASL PPP1R16B FKBP7 PAQR9 LRAT
ZC3H12C CHSY3 ZHX1 JCAD PLEKHH2 CIB2 CASK MAP3K21 WARS2 UBE2O ANKRD17 ACVR1C DACH1 EPAS1 SEPTIN3 E2F6 TNPO1 TTC7B ADGRG2 CTDSPL TSHZ3 IL6R PLAG1 NEU1 CELF1
AFF3 YWHAG MAP3K20 HOOK2 CPOX NUDT3 BCL9L HAPLN1 RPS10-NUDT3 HS6ST3 DYDC2 ALDH1L2 SETD1B SETD2 TRPC3 CD163 FOXL2 PIGS TMEM38B KDM4A LGSN MRC2 CLK3 REPS2 MEX3C
GHITM CSNK1G1 CHST11 FRAT2 SV2A GABRB3 GNG2 HOXD10 ELL2 NCBP1 GLYR1 ZBTB2 OBI1 DNAJC6 SEPTIN11 USP5 TMEM33 RAP1A CSNK2A1 WASF1 PRKCE JADE1 NFIX OTP MICU3
RET EML4 VCPKMT DTL PHF20L1 PTPN11 DAPK1 FZD7 ZNF654 ATP6V1C1 SESN2 EPHB2 DYRK1A YES1 NEDD4 CPEB2 FBXO11 TMEM178B CREG2 CLCN3 CAMSAP2 MFAP5 HEXIM1 MRPL50 CMIP
RBL2 MAT2A GXYLT1 DYRK2 CSNK2A2 USP53 FOXD2 WDR33 RTF1 SETX TIA1 DOCK7 MAPK1IP1L IL11 ARHGAP27 CCDC6 ARL6IP1 MAP3K5 NUDT10 NAA15 LRCH1 TNRC6C COL4A1 GJA1 S100PBP
TANC2 LINC02872 ZNF572 ZFP2 STRN4 VGLL2 LHFPL2 INPP5A PRDM1 SDCBP STX12 RAPGEF2 FAM135B UBE2D3 SREK1IP1 KCNH1 MAP3K1 APPBP2 ZNF697 UVRAG BET1 BICD2 MTSS1 FBXL14 SLC25A36
TMED7 SLC5A3 TENM1 NRXN3 CTR9 MIMS2 STAU2 HOXC4 CREBZF TRIOBP SYNGAP1 FKBP5 ZYG11B TEAD1 WBP1 KPNA1 SPIN1 CLASP2 ZNF793 MKX SOX11 SIM2 CNOT2 THSD7A ADRA2B
WNK3 MAML1 CTTNBP2NL TRERF1 UBE2D1 TNFSF13B CCNL2 RAD17 CBLL1 USP6NL PRKD3 ACVR2B ZKSCAN1 ROBO2 G3BP2 SIX2 MTMR9 SLC71A1 AMER1 EEA1 ARNT2 SMAD5 MSL2 NIPSNAP2 IPO8
JAM3 SLIT1 CCDC71L XTBD1 GCC1 CEP20 SIX1 IRF1 HNRNPA2B1 RAB35 ZFHX3 NADK2 FBN1 JARID2 SALL2 TRRAP FGF14 UBIAD1 ANXA2 SMCO1 ABCA1 RETREG3 TGFB2 SLC25A13 ABL2
CEBPA KCNK5 TMEM109 RREB1 DAB2IP NUCKS1 CASD1 DNAJC11 HMGA2 SIRPA DENND1B LIMK2 DCDC1 SLC36A2 THRB FRAT1 ZNRF3 FOSB IPO5 GREM1 ST8SIA1 ELK3 DIRAS2 DMBX1 DMXL1
SLC1A1 SFXN5 THRAP3 SCN2A CCND1 CAPN6 UBA6 RNF141 CDK17 AFF1 CHST15 XYLT1 MAP7D1 ZBTB9 SMC5 HS6ST2 HELZ MBTD1 PXDN TRPS1 ELOA UBN2 BMPR1B PREB GPBP1
IGDCC3 WAC DLD ATP2B4 SPCS2 RAP1B MARCKS BLOC1S2 DCBLD2 CERT1 EOGT MIDN DUSP16 ZCCHC2 SLC12A2 NR1D2 TRDMT1 FLNB PPP1CB SRGAP1 BCLAF1 HTR2C PDCD4 PHF21B SET
PLAGL1 EPN1 RAD23B PAPOLG HOXA11 ZFHX4 CKAP4 ARPP19 TPM3 IRS2 LRCH2 ATXN7L3 MAGI1 HIPK2 EGLN1 TLN2 FGFR3 SPOPL CHD7 SBNO1 ULK2 TENT5D ARHGEF5 RUNX2 NDC1
USP31 SS18L1 TMEM87B NDRG4 TMEM170B PLEKHA8 GSK3B SGK1 APOLD1 PPM1D HIVEP2 HOXC11 CPD RORA ATXN7L3B SLC16A2 FAM107B CREBBP AEBP2 TMEM64 IL21R CRTAP SFRP1 KLHL5 RBM12
CCNT2 CNNM2 GCNT2 KBTBD8 EPN2 MSI1 ERLIN2 BTLA KHNYN SLC28A3 RUNX1 VGLL3 PHACTR2 DCP2 NUFIP2 PRP4K VDR CNNM1 BCL11A DLGAP2 FBXO33 SLC39A14 PTGFR KMT2D PICALM
YIPF6 ASXL1 TET3 CDS2 PCDH19 USF3 KPNA3 USP24 MYCBP OXSR1 PCDHAC2 PCDHAC1 LSAMP PCDHA10 PCDHA11 PCDHA12 PCDHA13 PCDHA2 PCDHA3 PCDHA1 PCDHA6 PCDHA7 PCDHA4 PCDHA5 PCDHA8
PCDHA9 APAF1 TIGIT MGAT3 MAP3K3 IPCEF1 PPP3CA FAM222B SLC25A53 EIF4E3 IHH ETV1 EFNA5 NRK MED12L TENT4B BCL2 AFF2 EBF1 MON2 WASF2 SRGAP3 RUNX1T1 BNIP3L TET2
MACC1 CYBRD1 PBX1 ZNF518A PTEN TMEM268 IL6ST MDM4 CADM3 EPG5 SNX30 VAPA GTPBP10 LPGAT1 MITF TMEM120B XIAP LPP TLK1 ADAMTS6 ENAH ARHGAP5 SYNPO2 TPD52 ERBIN
TMCC3 IGF2BP1 ATXN7 ADAMTS5 MYO6 ST7L NFIA SOS1 TRABD2B MOB1B SLC22A23 EXOC5 RRP15 SIK2 PRRG1 TK2 STRN PHF19 CUX1 PURA TASOR COX15 RASSF8 YOD1 MYOCD
MVB12B GAB1 RCOR1 ANTXR2 NAP1L1 EIF4EBP2 PALS1 PLEKHM3 KLHL28 ATXN1 TENT5A WIPF2 CBX5 PTAR1 NOL4L SMAD3 PTPRB LIN28B GDAP2 VAPB SGCD PRPF40A LONRF2 SLC15A2 USP46
AMMECR1 MAST4 UBE2K GABRA4 DCUN1D5 ARHGEF7 SOX6 NEGR1 TENT5C GABRB2 HSPA12A OTUD4 PRRC2B BTBD7 WWC2 FZD4 GREM2 BMPR2 PGR NAA50 FAM117B SMCR8 SH3PXD2A KLHL15 ZC3H12B
ZNF81 QKI BBX PPM1A TBC1D30 BNC2

Link: http://www.targetscan.org/cgi-bin/targetscan/vert_70/targetscan.cgi?mirg=hsa-miR-23a
